Organism: Homo sapiens
Source: Harmonizome dataset TISSUES Text-mining Tissue Protein Expression Evidence Scores
Set type: tissue
Association: protein-tissue associations from automated text-mining of biomedical literature
Measurement: association by text-mining

Genes (1652):
INS, ALB, FN1, IL1B, TGFB1, TNF, IGF1, ALPL, FGF2, ALPP, ALPG, MGAM, TF, IL2, DNAH8, CAT, FOS, CSN1S1, CSF2, IL6, NGF, CD4, SOD2, IL1A, CD34,
PLG, CASP3, MMP2, POMC, TH, PRL, GNRH1, DECR1, FGF1, MMP9, CALM3, CALM1, CALM2, BGLAP, AKT1, GLB1, ACAN, LYZ, IL3, PTH, GCG, TSPO, MMP1, ACP3, SST,
TIMP1, TAC1, TP53, CD44, ESR1, THY1, ICAM1, MSLNL, GLUL, CXCL8, BDNF, NES, VEGFA, BMP2, IL4, JUN, PLA2G1B, GAPDH, ANXA5, TRH, GUSB, PTGS2, HSPA4, SRC, PLAU,
ACHE, KNG1, IFNA1, ODC1, CCL2, MMP3, CHAT, SPP1, PLAT, CALCA, CRH, EDN1, GSTA1, GSTA4, GSTA2, BAX, GSTA3, CD79A, RNASEH2A, TIMP2, APOE, EGFR, RUNX2, NOTCH1, VWF,
G6PD, GFER, TFRC, MEA1, GPX1, NPY, DHFR, ACE, LPL, PDGFB, GFAP, THPO, PROM1, PCNA, CD86, IL10, IGFBP3, GPX4, TGFB2, FTH1, AR, NANOG, GPX5, MMP13, FTL,
ACTG1, PKM, TYR, HRAS, NPS, NOS3, INSR, LEP, ACTB, HK1, GJA1, TLR4, TAT, HSPD1, CDH1, LTF, NCAM1, CBS, F8, ERVW-1, ADCY2, SEBOX, GDNF, NTS, F2,
APOB, SERPINE1, NR3C1, DNTT, PKLR, AFP, PGF, CALB1, ADA, PPARG, STAT3, HBA2, HPRT1, CD80, BMP4, LPA, HSP90AA1, NPPA, SOX9, VCAM1, TXN, DCN, HBA1, HSD3B1, CD40,
MBP, PARP1, VIP, CCK, TGFB3, IGFBP2, MAP2, ABHD14A, NT5E, MDH1, COL1A2, FLT3, ITGA2, AVP, GAD2, MDH2, PYGB, CCND1, LPO, PYGL, ENO2, PYGM, MRAP, HLA-B, FGF7,
CYP2B6, KITLG, IGHV3-30, IGF2, CTSB, PVALB, F3, TJP1, MAPT, PGR, TNFRSF11B, EPO, GHRH, CYP1A1, LRBA, TG, ELANE, MUC5B, VCL, CD83, CA2, BCL2L1, AKR1B1, IGFBP1, CTSD,
HMGCR, IBSP, EIF2S1, ITGAM, CCL3, SOX2, GSR, TLR2, NEFM, APOA1, BMP7, CCN2, MTOR, PTHLH, REN, TNC, NTF3, MYOG, ENGASE, MYOD1, IVL, FLT1, GLS2, CDK2, NOS2,
CXCL12, CNTF, MET, LAP3, SP7, PDYN, FASLG, SHH, NME2, ERBB2, EDNRA, BGN, IGFBP5, HBEGF, MAPK8, MPO, ABCB1, GAL, CREB1, CASP8, FUT4, SPARC, CFTR, GLS, GOT2,
IL2RA, CTSS, GPI, CALB2, CASP9, CARD17P, CLEC2B, DBH, TERT, CXCL10, IRS1, APP, MMD, HGF, CLEC3A, PC, KRT18, PFKM, CLEC10A, FST, GRP, MAPK3, MMP14, FURIN, IDH2,
NME1-NME2, NPR1, CDKN2A, NOG, PRNP, HMOX1, IFNB1, ATP11A, HIF1A, NFKBIA, CRP, KRAS, SELE, MANBA, OCLN, COL18A1, CD38, GUCY2C, CDKN1A, LDLR, MMUT, SLC2A1, ATP4A, ATP12A, ESR2,
CSN2, FGF4, SYP, NGFR, PENK, ACO2, HLA-G, TRIM37, HLA-A, TYMS, CCR5, PGK1, GGT1, B2M, SMAD2, VCAN, MIXL1, ELN, OPRM1, MAPK14, CD40LG, HTR1A, GALK1, WNT3A, MCM8,
IGF1R, TNFRSF1A, STAR, PTGDS, TUBA1A, IL1RN, SDC2, CD19, STAT1, JAK2, PI3, HPR, RHO, GCK, CD68, SCARB1, CTRL, APRT, CNTN5, LALBA, CYP1A2, CS, ITGA2B, CDK4, KDR,
MCAM, CSF1, CD69, THBS1, ZHX2, GOT1, CNR1, NEFH, LOX, DRD2, MMP7, MYC, CDH5, OTC, ACKR1, SERPINC1, CSH2, ST8SIA2, ASRGL1, ACSS2, BCS1L, AHR, MIF, MGP, OXTR,
CDH2, SERPINA4, NDUFAB1, TREH, SERPINB6, IL5, PTPN11, PPAN, ADCYAP1, CAV1, CSH1, CTSC, RB1, PRF1, CTSL, COL1A1, BCHE, TSKU, CDIPT, BCL2, FGFR2, OSM, PAX6, LCK, SHMT2,
ABCG2, TNFSF10, FASN, HMGB1, AREG, PPIG, CALR, LTA, SHMT1, IDO1, BCKDHA, EGR1, SP6, HLA-C, IFNG, CYP3A4, MB, CD33, COL2A1, NOC2L, PTGS1, F2R, AAAS, STX2, CP,
FBP1, GALC, LGALS1, HAS1, GALE, CMA1, ASNS, KLF4, CD5, CD9, ADM, HP, CHRNA4, P4HB, FGFR1, PNMT, PCLAF, KIR2DL3, HSPA8, TOP1, RNASE1, GAST, GATA4, ISYNA1, M6PR,
KIR2DL1, DSPP, GRB2, MAP4, GAD1, ADH5, EIF2AK3, PTPN12, NTF4, PTPA, TNFSF11, TIMP3, PDGFA, CXCL1, PNP, SPTA1, HPX, DDC, IGFBP4, AGT, BMP6, OGDH, KLK3, CTSK, HDAC9,
GRM5, MPI, CSF1R, TRPV1, KRT19, B3GAT1, CCL5, FSHR, RAC3, CD58, ADK, PTPRD, CDK1, C5AR1, DCXR, FOXP3, ITGB1, CTSG, CBARP, BCL2L11, RAC1, FYN, RBFOX3, COMT, LDHA,
RGMA, COMP, CAST, FLG, DNM2, TPI1, SLC17A6, HSD11B2, HAS2, CYP2E1, EIF4E, EIF4B, TAGLN, PPARA, PNMA2, PSMC6, RPE65, IVD, ADAMTS5, NID1, RPS6KB1, KRT8, BIRC5, MYF5, TMPRSS15,
EDN3, LHB, H2AX, REL, GH1, PRODH, TNFSF13B, SMUG1, ITGB3, DIABLO, CHGA, CD36, ACR, IGF2R, SERPINE2, PRDX5, ACOT1, RPS6, MME, MUC1, HPSE, P2RX7, GABBR1, P4HTM, TBX1,
PTPN3, LATS1, TTR, H3-3B, H3-3A, PAH, SERPINB1, PAPSS1, ANGPT1, MPL, TFPI, LIF, CDSN, CAMP, MBTPS1, TES, H3-7, ADAM17, POR, POLA1, ANPEP, GRM1, PPA1, GRM2, SLC8A1,
SCARB2, LEPR, PTGES, SLC6A4, GHRL, ADAMTS4, CA1, PLCG1, NKX2-1, H2AC20, LGALS3, H2AC18, H2AC19, TGM1, IGFBP6, GML, ENTPD2, IL18, P2RY2, PXN, DES, KRT3, GDF5, SCX, TKT,
ACTA1, TLR3, GZMB, ITGAL, LYN, INF2, MMP8, CDC42, SLC2A2, DLL1, ALLC, ANXA2, MYLK, CR1, EEF2, STX1A, SERPINH1, ATM, GYPC, MARCHF7, VDR, GSK3B, NPPC, MDM2, TPM1,
HDC, GRIN2B, PGRMC1, HAL, ENO1, CCL13, ARSH, CYP19A1, ABCA1, PF4, PTEN, UGP2, GRIA1, MYD88, BACE1, IL7, SMAD3, CCNB1, PPBP, TAP1, NR1I2, APOA2, GDF9, CASR, EIF4G1,
SELP, FOSB, MGAT5, IL15, ATIC, SKAP2, FDFT1, AHSG, CDKN1B, CANX, DPP4, LAMP1, HLCS, IFNA2, PNLIP, GHR, TGFBR2, BTC, AOC3, ERBB3, SHBG, CD59, LUM, HSPA9, DHODH,
LIPE, SERPINA1, FBN1, TLR9, F9, LHX6, FGF8, KMT2A, CA3, CLDN1, TOX, DEFB4A, MTO1, ANG, GGT2P, FES, NRG1, NQO1, TPT1, GBA1, CLDN7, DSP, CXCR4, HBE1, PLA2G4A,
ERBB4, SYN1, FABP4, FDX1, IDNK, C3, HCRT, MGAT4C, SERPINB8, FOLR2, SNHG12, LAX1, COL10A1, AP2M1, PTN, TMEM11, NELFCD, SDC1, ISL1, ATP2C1, MMP12, ERF, HAS3, DNAJB1, RLBP1,
PPIA, KRT14, IL13, CD63, HEXD, FOLR1, SLC6A7, CRHR1, CCL4, TGFBR1, DMRTA1, CSN3, SAG, AGPS, TYMP, SLK, LY96, SDF4, PDXK, CLPP, ADAMTS3, PROS1, FBLL1, THBD, COX5A,
KLK11, JAK1, EIF5, XDH, PHF12, MTR, PDGFRB, CORT, KRT9, AZU1, TRAC, PRTN3, MAPK1, TNNT2, ANXA1, HBB, TBP, EIF4EBP1, SAA1, HPGDS, LGALS3BP, CXCL9, AP1M2, OVGP1, GSTP1,
TACR1, SCD, DCT, NR3C2, OTP, PTGDR, CHKA, ACAA1, ACLY, FCGR1A, CHD4, IFI30, PTGIR, PDS5B, CENPV, CD276, DKK1, GLG1, CDK5, RNGTT, EDA, PTGER4, MYH11, PPP1R12A, GYPE,
CST3, TPO, PDE4A, GSS, PPY, CCND3, PCK2, ME3, GSTM2, LDHB, EZR, IL11, PTPN1, SERPINB2, PTCH1, CD7, SLURP1, LDHAL6A, BSG, HNF4A, MX1, SIRT1, ALAS1, RET, CA7,
CA4, F2RL1, GRIN2A, PIK3C2A, CFD, CD24, TGM2, HLA-E, SCN2A, SRGN, CA9, FCER2, RBP3, SYK, AGER, CNOT2, NRAS, MNX1, HSP90B1, SREBF1, CCL20, GSN, HTRA1, GALT, CXCL5,
LMAN1, ME2, PLIN1, ADORA1, FRY, ACAA2, ASS1, PRRC2A, ITGA5, IL17A, CD248, SELL, CEL, SPG7, SERPINF2, MAG, RYR1, FGF9, HACL2, KRT7, ME1, SELENOS, HBG2, POU5F1, EEF1A1,
CFB, CD55, CXCL2, SRSF1, ADAM10, C1S, DNASE1, ITGA4, KIN, EIF2S2, ATN1, WNT5A, HSD11B1, FLNA, MYOC, CRYZ, PCK1, MYH6, PLA2G2A, CPB1, RAF1, CYP7A1, MFGE8, TLR1, HSD17B1P1,
EPOR, KRT10, BMPR2, GAP43, CAMK2G, GNA15, NFAT5, POLI, CBL, PTBP1, SLC25A20, FGF5, CTH, GSTM1, XIAP, MYB, GNA11, F7, PYCR1, GOLPH3, GLI1, CNP, ZNF79, HNMT, MAOB,
SLC17A7, CARTPT, CFH, HK2, SMAD4, TNFRSF1B, FBL, TDO2, DDIT3, MRC1, RBSN, OXT, BANF1, HMGA2, YME1L1, IAPP, HSF1, CCR2, PSEN1, LGALS7, CRYGS, PTPRC, CD81, CXCR2, MOGS,
ADRB2, DNMT3B, FMOD, MAOA, RAD52, STC1, WNT1, RNASE3, FKBP4, TST, CTLA4, KAT5, NUCLEOLIN, FOXM1, IRF6, CTSA, SLC1A2, GADD45G, DAO, AMD1, SCN10A, CSNK2A1, HEXA, HLA-DRB1, IDE,
TLR7, MMP10, TRNAU1AP, NTSR1, IRS2, SH2D3A, INHA, CCR7, HTR3A, MAF, PORCN, PRLR, UCP1, SDS, ADSL, APEH, PYY, ANK1, MMP25, EREG, SLC1A3, PMEL, CYB5A, NPTN, GPD1,
MRS2, TRPC3, TNFRSF11A, ATR, PIRT, CYCS, F12, VIM, NF1, PCSK9, TSHR, BPI, ALOX5, TPH1, SOCS3, G6PC1, GK, NAGA, HSD17B6, H4C3, H4C2, H4C1, H4C6, H4C5, H4C4,
H4C12, H4C11, H4C9, H4C8, OLIG2, H4C15, H4C14, SMAD7, SRI, SLPI, AIFM1, H4C13, H4C16, RNASET2, MAP1B, KLHL27, MDK, KERA, APAF1, CSF3, PHB1, IL6R, SSTR2, FECH, SAMHD1,
INA, NOS1, ADCY10, ABL1, AHCY, KRT1, CGA, CAPN2, MRPL58, S100B, BMI1, FKBP1A, TSHB, NME3, ALAD, NIT1, POLDIP3, CLEC3B, GC, GALM, GCH1, ABCC3, CHPF, MAPK9, LMNA,
GP2, VEGFC, PRG4, RNASE2, SFTPC, IARS1, PRSS3, GJB1, EDNRB, SOX17, FUT2, B4GALNT2, TNNI3, DNMT1, GSAP, WNK1, SLC25A3, STAT6, RELA, DCK, CYP1B1, PER2, UCP2, PEPD, MT3,
RRM1, CA5A, LRP5, PIGR, BMP1, TALDO1, CD46, IL31RA, TICAM2, IRF1, ECE1, PDGFRA, LAMB2, HDAC11, CHRM2, PAM, TCN2, RGN, UGT1A1, LCT, CTNNB1, TCHH, CADM1, RAB1B, NEUROD1,
CNTN2, AGTR1, CAND2, LCAT, AMH, NBPF10, ADORA2A, ERG, SLC25A16, PRKN, FBXO17, MMP11, CFL1, BCR, CASK, AANAT, HAND2, SUMF2, ARSA, FOXA2, IRF3, DLX5, NME4, PDPN, OAT,
CDK6, NMT1, NDUFA5, CES1, EIF4G2, SUCLG2, FGFR3, MSX2, DLK1, IL4I1, PPP1R17, EPHX1, LPP, TJP2, CXCR3, PCSK6, ADCY1, LARS1, MUC2, CLPX, RBP1, EN1, LHCGR, DHDH, CCR3,
AQP1, PAX7, RETN, ENPP2, SQLE, CYP2C9, GH2, TRPC6, PLEK, SRY, DDX19B, RELN, RARS1, ITPR1, SCG2, SOCS2, SLC38A2, PAX3, TGOLN2, ITPR3, JAG1, POU5F1B, HPD, CETP, UTS2,
PAPPA, SLC35A2, EIF2AK1, TYRO3, MSTN, AMBP, NECTIN1, CNOT8, FEN1, IDH1, TRPC1, TLR5, F5, CAPNS1, CDA, CCND2, RNASEL, ARHGEF1, UBR5, PNOC, ITGA6, STIP1, SERPIND1, HTT, GZMM,
TFG, ILK, OLR1, SMTN, TECTA, UBA52, CPE, HMBS, SRR, PRDX6, GLO1, PTH1R, SI, SERPINA5, EPX, CA8, CALCR, DHRS9, CRYGD, PGAM1, KLRK1, PPID, FOLH1, CA14, SARS1,
APOH, HRH1, MSX1, SFTPB, UCN, HSPA1A, CPSF4, CYP20A1, MYBL1, PLA2G10, PTH2, ADSS2, WARS1, CAPN1, LIFR, RAP2B, CD14, NOX4, RAB8A, CA13, SELPLG, VIL1, ADCY9, UGT1A5, DAD1,
SRM, HAND1, GAS6, STX8, LBP, HYAL2, OAZ1, DMD, ASCL1, AQP4, SLC17A5, EXO1, KLK15, CASP7, UGT1A9, ESAM, SMPD1, SOS1, AGRP, FGF10, CYP27B1, LGALS4, CALD1, CD2, UGT1A10,
UGT1A8, COLEC12, GZMA, CALCOCO2, SAR1A, FADD, ADCY8, HGS, TSG101, GPLD1, SSTR1, ABCC1, DTNA, ZFYVE1, NTRK1, MARCKS, WT1, CEBPD, C1R, DERA, CRABP2, FLNC, UGT1A7, CA6, NRP1,
SP1, PAOX, CHRFAM7A, ANXA4, PTS, CPA6, SNRNP40, SRPX2, PAEP, MKI67, GNAS, UGT1A4, CLPS, PABPC1, SLC4A1, IGFBP7, IHH, NPHS1, UPRT, RHD, APOC3, PRKDC, UMOD, PTMS, MTHFR,
ARF3, CRYAB, CSK, CCKBR, CA5B, CCL17, ATF3, ABAT, PLA2G6, UROD, ATP5F1E, MSH2, MLX, ADAMTS1, AQP3, PON1, ADCY7, RAC2, CACNA1B, GALP, RASA1, DPYS, TBK1, MSH6, AMELX,
TGM6, SERPINA2, RHAG, BCKDHB, PHGDH, PDSS1, AMELY, SLC6A6, ADCY4, ADCY3, EXOC3, FAM20C, USP24, PODXL, ADCY5, HCK, CRK, UBE2K, GUK1, GP5, ALAS2, CPN1, ASL, CCKAR, BECN1,
JUP, NMS, ASMT, DPAGT1, PGD, SLC5A5, CA12, PER1, CYP11B2, LORICRIN, BLVRB, CDON, MACROH2A2, SPAM1, PSENEN, GATA3, UGT1A6, SLC6A1, OGT, FGD1, UNG, TCF4, ETFA, IL1R1, HYAL1,
PLVAP, CDX2, NPL, IMMT, GYPA, C1QTNF5, ADRA1D, TRPV4, SFRP1, MT2A, CA10, SPHK1, CCN1, PRKAR2B, MPIG6B, USP21, SRF, FSCN1, SULT2A1, GREM2, S100A9, PANX1, CRHR2, PRSS1, FADS2,
XYLB, HBD, CYP2A6, PFN2, MCRIP2, SERPINA6, FOXO1, UGCG, SCG5, SRRM1, SLC16A4, MLANA, PFN1, AIF1, EMX2, MATK, LDHC, ATL2, RIGI, KRT13, NLN, PSMB1, CAV2, ID1, NOX1,
PPP2CA, FBXL20, FXN, RPIA, RBKS, MYEF2, AGA, HDGF, EEF1A1P6, SDHA, CR2, NAA10, NPM1, TGFBI, LDHAL6B, KAT2B, CFI, NMU, PTGIS, MSN, HADHA, REXO2, CORIN, GORASP2, RARA,
MTAP, HEXB, CXCR1, CLPB, SSTR5, PAX2, TPMT, AKR1C3, MTSS1, KRT86, MUC4, YJU2B, GIN1, ABCC2, BPGM, NCOA1, BAG1, EFS, CYP21A2, MACROH2A1, EIF3A, GPANK1, BTK, RICTOR, SDC4,
HAMP, MIA, SHKBP1, USF2, ZMPSTE24, TBX21, SLC1A5, KCNA1, NAGS, HOPX, CST4, NF2, ZP3, TYRP1, EPB41, PNPT1, ATF4, ARHGEF12, ATG5, PPEF1, LOXL2, CLU, H2AC14, H2AC7, THRA,
IDH3B, H2AC12, CKM, SETD1A, H2AJ, DCTD, TNS1, HMGA1, PLAUR, CD47, ADCY6, A4GALT, COG2, FPGS, GRIA4, NR0B1, IFT122, LIPC, ID2, MAP2K1, H2AC17, ST6GAL1, PROS2P, H2AB1, APLP2,
APOC2, H2AZ2, H2AB2, GRN, EHMT1, H2BC7, H2BC4, AKAP13, HDAC4, H2AC11, MOG, HDAC1, FADS1, TECR, GANC, WNT11, SNORA29, GP1BA, RCVRN, SLC29A1, HSP90AB1, SEMA3A, PIDD1, PEBP1, ANGPT2,
NRL, AURKA, TRPM7, NAMPT, EN2, CASP2, H2AC8, H2AC4, GLDC, HSPE1, DCPS, IRF7, VARS1, ZKSCAN5, ASGR1, HVCN1, PISD, PRLH, KRT5, ARF1, CHRM3, ACE2, TCEA1, SCN8A, SNRPA,
CYP11A1, PPP1C

Set: other source
Other sources of an enzyme as cell culture or commercial preparation, not related to a specific tissue. (BRENDA Tissue and Enzyme Source Ontology, BTO_0001490)
